GO term: response to amino acid starvation
Species: Canis lupus familiaris
Database: Gene Ontology annotations
Description: Any process that results in a change in state or activity of a cell or an organism (in terms of movement, secretion, enzyme production, gene expression, etc.) as a result of deprivation of amino acids.
Identifier: GO:1990928
Parent terms: is a response to starvation
Child terms with annotated genes: cellular response to amino acid starvation (36)
Aspect: biological process
Evidence codes: IEA electronic annotation

Genes annotated directly (2):
- PEX2 (peroxisomal biogenesis factor 2): involved in, IEA
- LARP1 (La ribonucleoprotein 1, translational regulator): involved in, IEA

Further genes annotated to more specific terms (36):
SAR1B, SAR1A, DEPDC5, KICS2, CASTOR1, DAP, SESN1, SESN2, EIF2AK3, MIOS, NPRL2, ATF4, TFEB, ATF2, MAPK1, EIF2S1, SESN3, MTOR, CDKN1A, TRIM32, MAP3K5, ATF3, ITFG2, SAMTOR, A0A8I3P1P7,
NPRL3, SZT2, RRAGD, FLCN, WDR59, DAPL1, RRAGC, RRAGA, GCN1, WDR24, KPTN
